Compound: Cinchonan-9-ol
Species: Homo sapiens
Database: DSigDB
Evidence: PubChem bioassay activity

Targets (1):
- CYP3A4 (cytochrome P450 family 3 subfamily A member 4): Potency 25.1189 uM
